Organism: Candida albicans SC5314
Source: Candida Genome Database phenotype annotations

Genes whose perturbation gives this phenotype (2):
- STP1 (Stp1p): null, homozygous diploid, classical genetics PMID:32094252
- STP2 (Stp2p): null, homozygous diploid, classical genetics PMID:32094252

Phenotype: utilization of nitrogen source: decreased (peptides)
Parent terms: is a utilization of nitrogen source: decreased
